UQCR10 (Homo sapiens): relations recorded in MSigDB transcription factor motif sets

UQCR10 has its expression controlled by ESRRA; HNF4A; NR2F2; NRF1; PITX2; PPARA; SF1; ZEB1.